Transmembrane protein: seven transmembrane receptor: str
Caenorhabditis elegans, WormCat

Genes (193):
str-46, str-48, str-170, str-196, str-131, str-74, str-68, str-115, str-233, str-55, str-118, str-78, str-106, str-193, str-94, str-45, str-87, str-20, str-23, str-64, str-267, str-173, str-178, str-15, str-155,
str-221, str-226, str-3, str-16, str-150, str-244, str-40, str-156, str-101, str-9, str-92, str-5, str-39, str-33, str-208, str-76, str-175, str-125, str-122, str-47, str-88, str-146, str-135, str-27, str-214,
str-236, str-245, str-252, str-148, str-256, str-229, str-240, str-169, str-10, str-258, str-108, str-263, str-89, str-153, str-82, str-96, str-158, str-81, str-154, str-174, str-134, str-180, str-217, str-67, str-168,
str-188, str-121, str-71, str-2, str-185, str-120, str-56, str-211, str-13, str-38, str-172, str-171, str-79, str-90, str-31, str-143, str-19, str-119, str-52, str-205, str-44, str-166, str-162, str-93, str-247,
str-130, str-254, str-77, str-200, str-190, str-69, str-145, str-230, str-232, str-198, str-112, str-139, str-1, str-141, str-32, str-43, str-262, str-231, str-246, str-114, str-12, str-63, str-177, str-225, str-30,
str-28, str-138, str-109, str-181, str-151, str-97, str-199, str-83, str-228, str-257, str-14, str-18, str-25, str-85, str-41, str-144, str-207, str-227, str-248, str-37, str-261, str-238, str-124, str-164, str-73,
str-86, str-206, str-160, str-8, str-220, str-136, str-61, str-182, str-161, str-35, str-222, str-140, str-265, str-253, str-123, str-176, str-250, str-102, str-149, str-60, str-4, str-84, str-66, str-165, str-264,
str-7, str-209, str-113, str-163, str-159, str-249, str-57, str-243, str-260, str-99, str-255, str-129, str-204, str-6, str-116, str-111, str-103, str-187
